# MASA syndrome

Organism: Xenopus laevis
Source: Alliance of Genome Resources disease annotations
Evidence codes: IEA electronic annotation

A hereditary spastic paraplegia that is characterized by hydrocephalus, spasticity of the lower limbs, adducted thumbs, aphasia, seizures, agenesis of the corpus callosum and intellectual disability in the mild to moderate range.

Associated genes (1):
- l1cam.S (L1 cell adhesion molecule S homeolog): implicated via orthology, IEA based on L1CAM (Hsa)

Identifier: DOID:0060246
Synonyms: adducted thumb with mental retardation; clasped thumb and mental retardation; congenital clasped thumb with mental retardation; Crash syndrome; Gareis-Mason syndrome; hereditary spastic paraplegia 1
Parent terms: is a X-linked recessive disease; is a intellectual disability; is a syndrome; is a hereditary spastic paraplegia
